microRNA set: negative regulation of autophagy (GO:0010507)
Species: Gallus gallus
Database: miEAA, GO Annotations indirect mature

microRNAs (1):
gga-miR-16-5p
